Organism: Rattus norvegicus
Source: Rat Genome Database disease ontology annotations
Evidence codes: ISO sequence orthology; ISS sequence or structural similarity

Genes annotated directly (1):
- Gmppa (GDP-mannose pyrophosphorylase A): ISO from OMIM; ISS from MouseDO

Disease: alacrima, achalasia, and impaired intellectual development syndrome
A congenital disorder of glycosylation characterized by onset in infancy of alacrima, achalasia, and impaired intellectual development without adrenal insufficiency that has material basis in homozygous or compound heterozygous mutation in the GMPPA gene on chromosome 2q35.
Identifier: DOID:0112321
Synonyms: AAMR; ALACRIMA, ACHALASIA, AND INTELLECTUAL DISABILITY SYNDROME; alacrima, achalasia, and mental retardation syndrome; GMPPA-RELATED CONDITION
Parent terms: is a autosomal recessive disease; is a intellectual disability; is a syndrome; is a congenital disorder of glycosylation; is a Alacrima; is a Familial Esophageal Achalasia; is a Congenital Alacrima
